Gene list: Acro-renal-ocular syndrome ORPHA:959
Species: Homo sapiens
Database: Enrichr library Orphanet Augmented 2021
Set type: genes associated with a disease
Resource: http://www.orphadata.org/

Genes (101):
- ACVR2B (activin A receptor type 2B)
- ADAMTS19 (ADAM metallopeptidase with thrombospondin type 1 motif 19)
- ADAMTS20 (ADAM metallopeptidase with thrombospondin type 1 motif 20)
- APELA (apelin receptor early endogenous ligand)
- ART5 (ADP-ribosyltransferase 5)
- CA14 (carbonic anhydrase 14)
- CBX2 (chromobox 2)
- CCDC150 (coiled-coil domain containing 150)
- CDX4 (caudal type homeobox 4)
- CECR2 (CECR2 histone acetyl-lysine reader)
- CENPVL1 (centromere protein V like 1)
- CER1 (cerberus 1, DAN family BMP antagonist)
- CLDN19 (claudin 19)
- CLDN6 (claudin 6)
- CNMD (chondromodulin)
- COL26A1 (collagen type XXVI alpha 1 chain)
- COL2A1 (collagen type II alpha 1 chain)
- CRABP1 (cellular retinoic acid binding protein 1)
- CRIPTO (cripto, EGF-CFC family member)
- CRYGEP (crystallin gamma E, pseudogene)
- CTSV (cathepsin V)
- CYP26A1 (cytochrome P450 family 26 subfamily A member 1)
- DNMT3B (DNA methyltransferase 3 beta)
- DPPA2 (developmental pluripotency associated 2)
- DPPA4 (developmental pluripotency associated 4)
- ECEL1 (endothelin converting enzyme like 1)
- ECEL1P1 (endothelin converting enzyme like 1 pseudogene 1)
- FBN3 (fibrillin 3)
- FGF19 (fibroblast growth factor 19)
- FGF4 (fibroblast growth factor 4)
- FLVCR1 (FLVCR choline and heme transporter 1)
- FOXH1 (forkhead box H1)
- FOXI3 (forkhead box I3)
- FREM2 (FRAS1 related extracellular matrix 2)
- GDF3 (growth differentiation factor 3)
- GET1P1 (GET1 pseudogene 1)
- GNAQP1 (G protein subunit alpha q pseudogene 1)
- GPR50 (G protein-coupled receptor 50)
- GREB1 (growth regulating estrogen receptor binding 1)
- GYG2 (glycogenin 2)
- HCN4 (hyperpolarization activated cyclic nucleotide gated potassium channel 4)
- HDAC2 (histone deacetylase 2)
- HELLS (helicase, lymphoid specific)
- HES3 (hes family bHLH transcription factor 3)
- HMGA2 (high mobility group AT-hook 2)
- IGDCC3 (immunoglobulin superfamily DCC subclass member 3)
- IGF2BP1 (insulin like growth factor 2 mRNA binding protein 1)
- IGFBPL1 (insulin like growth factor binding protein like 1)
- IGSF1 (immunoglobulin superfamily member 1)
- IL17RD (interleukin 17 receptor D)
- KDM5B (lysine demethylase 5B)
- KNOP1 (lysine rich nucleolar protein 1)
- L1TD1 (LINE1 type transposase domain containing 1)
- LAMA1 (laminin subunit alpha 1)
- LIN28A (lin-28 RNA binding posttranscriptional regulator A)
- LIN28B (lin-28 RNA binding posttranscriptional regulator B)
- MEX3A (mex-3 RNA binding family member A)
- MIR1915HG (MIR1915 host gene)
- MSH6 (mutS homolog 6)
- MSI1 (musashi RNA binding protein 1)
- MYCN (MYCN proto-oncogene, bHLH transcription factor)
- NANOG (Nanog homeobox)
- NANOGP8 (Nanog homeobox retrogene P8)
- NASP (nuclear autoantigenic sperm protein)
- NKAIN1 (sodium/potassium transporting ATPase interacting 1)
- NR6A1 (nuclear receptor subfamily 6 group A member 1)
- OTX2 (orthodenticle homeobox 2)
- PCDHA11 (protocadherin alpha 11)
- PCDHA12 (protocadherin alpha 12)
- PCDHB2 (protocadherin beta 2)
- PHF21B (PHD finger protein 21B)
- PLA2G3 (phospholipase A2 group III)
- PLEKHG4B (pleckstrin homology and RhoGEF domain containing G4B)
- POU5F1 (POU class 5 homeobox 1)
- PRDM14 (PR/SET domain 14)
- PRTG (protogenin)
- RCOR2 (REST corepressor 2)
- RND2 (Rho family GTPase 2)
- RPRM (reprimo, TP53 dependent G2 arrest mediator homolog)
- SALL4 (spalt like transcription factor 4)
- SELENOV (selenoprotein V)
- SHISAL2B (shisa like 2B)
- SKIDA1 (SKI/DACH domain containing 1)
- SLC7A3 (solute carrier family 7 member 3)
- SOX11 (SRY-box transcription factor 11)
- SOX3 (SRY-box transcription factor 3)
- SPSB4 (splA/ryanodine receptor domain and SOCS box containing 4)
- STRA6 (signaling receptor and transporter of retinol STRA6)
- TCF7L1 (transcription factor 7 like 1)
- TERF1 (telomeric repeat binding factor 1)
- TRIM24 (tripartite motif containing 24)
- TRIM45 (tripartite motif containing 45)
- TRIM71 (tripartite motif containing 71)
- VASH2 (vasohibin 2)
- VRTN (vertebrae development associated)
- ZFP42 (ZFP42 zinc finger protein)
- ZIC3 (Zic family zinc finger 3)
- ZIC5 (Zic family zinc finger 5)
- ZNF114 (zinc finger protein 114)
- ZNF738 (zinc finger protein 738)
- ZSCAN10 (zinc finger and SCAN domain containing 10)
